CEBPD (CCAAT enhancer binding protein delta)
Homo sapiens, ChEA3 tissue library, colon

Content: genes co-expressed with the factor in samples of this tissue

Co-expressed genes (300):
KLF9, TSC22D3, ZBTB16, PDZRN3, CYP4A44P, HDAC4, RHOB, C11orf96, DUSP1, PDCL2P1, HLX, USP9YP18, AC007322.7, ADCY5, GADD45B, GASK1A, GPX3, JUNB, DEFB130A, RP11-1236K1.1, WBP1LP12, SETBP1, ITPKB, SOCS3, RPL32P35,
MAFB, GUCY1B1, PNRC1, CTB-56J15.1, TNS1, DEPP1, ULK1, MGP, CHRDL1, ZC3H12A, COL6A2, SPARCL1, WDR86, RP5-859I17.2, USP9YP2, MEIS1, ITPR1, THBD, C16orf86, MAP3K6, ADHFE1, BNC2, RP11-380N8.6, RPL39P29, ADM,
ANGPTL2, MAB21L2, JPH2, HSFY1P1, FAM107A, F13A1, ZCCHC24, KANK2, NOP53, STARD13, CD163, PER1, LIFR, GAS7, HSPB7, CX3CL1, RP11-42L13.2, ADH1B, KLF15, PTGIS, MTATP6P21, STON1, CITED2, KCTD7, NIBAN1,
GLUL, CRY2, OLFML2A, CLDN5, RNF150, ABCA1, ITGA7, PRELP, JUND, PELI2, AEBP1, ADRB2, PTPRM, TNC, TENT5B, RBPMS, TMEM100, SVIL, ZNF728, RP1-313L4.4, ARID5A, PROCA1, CACNA1C, SCN7A, NFATC4,
ARHGEF17, ADAM33, DENND3, PRUNE2, IER2, AC138969.4, LAMA2, TMEM200B, AC005588.2, TNS2, HAND2, KLF2, RP11-174O3.3, RP11-554L12.3, BTG1, WBP1L, MAP3K14, FHL5, PLEKHO1, CORO6, MDGA1, CACNA1H, FAT4, MTND4LP9, NOTCH4,
RERG, TNFSF12, FOS, RP11-1J4.1, NFIL3, TACR2, RASL12, CNR1, RP11-89K11.1, COL8A2, TRAPPC2P4, RAB34, NPR1, CRTAP, RGS2, ROR2, IRAG1, TRO, FOSL2, JUN, TGFBR3, NT5DC3, DIP2C, AGTR1, TNXB,
RP11-130N24.2, TLN1, FBXO32, LRCH2, AQP1, FKBP5, RPL18AP14, ADAMTSL4, CACNA2D1, ELOBP3, STAT5B, GALNT17, NCSTNP1, OR5BM1P, PAOX, ADCYAP1R1, AC002366.3, NDUFB2P1, PGM5, AC013286.1, LTBP4, RP11-51L5.7, RP11-701H24.9, RPL21, ZNF528,
CTD-2554C21.1, MAF1, EMILIN1, RP11-427P5.2, KCNMA1, RP11-312P21.2, DPP6, TRADD, TCIM, MAMDC2, CCDC69, MTND2P14, CDH19, ZEB1, ABL1, PPP1R12B, SHF, SORBS1, C1S, PRYP4, KLHDC8B, BTG2, RUFY1, RP11-500K19.2, ZFAND5,
MTHFR, BLTP3A, ACACB, RP11-474L11.3, JAM2, C4A, ADAMTS9, CTA-415G2.2, ARHGAP6, OSR2, CSRNP1, CILP, FTH1P14, ZFP36L2, RRAD, LRIG1, LDHAL6DP, ITIH5, LMO3, COL14A1, APOLD1, GTF2A1L, RP11-90P16.2, OSBPL9P5, USP20,
LDB3, AC005777.3, CRTC3, GUCY1A1, EHBP1L1, H3-7, NR4A1, BICRA, RP11-196G18.1, EGR1, EP400P1, PDGFRA, RP11-133L14.2, RASSF1, OR8S21P, GSN, DENND2B, BOC, DMD, PDK4, H1-7, CITED4, LMOD1, LEMD2, PTGER3,
RP11-21C4.5, CRB3P1, USF2, RPL23A, SOCS1, KRTAP19-2, FBRS, PEG3, ERN1, RP11-402P6.5, RP11-812E19.13, CD69, RP11-768G3.1, TAF10, RP11-475F14.1, AC087499.8, RP11-1O2.2, CYYR1, RP11-598D12.5, RP11-432M8.14, RP1-142O9.2, LLNLF-191E4.2, PTCHD1, KCNAB1, BEX4,
ABC12-47043100G14.2, RNF10, RP11-317P15.6, P2RX1, RP11-541E12.1, ATP1A2, PNCK, MXRA8, UBTFL10, RYR2, COX6B1P7, RP11-693N9.1, ZFP36, AMOTL1, RP5-1128N12.2, IL17RC, SNX3P1Y, CTB-31C7.3, RP11-110F24.1, TOMM22P4, KRT19P6, ZNF519P2, HNRNPDLP3, AC079907.1, RP11-42I10.3
